Organism: Mus musculus
Source: CellMarker 2.0
Tissue: Liver
Condition: Intrahepatic cholangiocarcinoma

Marker genes (1):
- Arl13b (ADP-ribosylation factor-like 13B): experiment (PMID 34793870)

Cell type: Primary cilium, Liver, Intrahepatic cholangiocarcinoma
Papers: Yap-Sox9 signaling determines hepatocyte plasticity and lineage-specific hepatocarcinogenesis. Journal of hepatology 2021 (PMID 34793870)
